# regulation of phagosome maturation

Organism: Mus musculus
Source: Gene Ontology annotations
Aspect: biological process
Evidence codes: IC inferred by curator; IMP mutant phenotype; TAS traceable author statement

Any process that modulates the frequency, rate or extent of phagosome maturation.

Genes annotated directly (2):
- Cln3 (CLN3 lysosomal/endosomal transmembrane protein, battenin): involved in, IMP PMID:26450516
- Syt11 (synaptotagmin XI): involved in, IC PMID:23303671; TAS PMID:25063865

Further genes annotated to more specific terms (1):
Pla2g5

Identifier: GO:1905162
Parent terms: is a regulation of organelle organization
Regulates: regulates phagosome maturation
Child terms with annotated genes: positive regulation of phagosome maturation (1)
